# gene conversion at mating-type locus

Organism: Saccharomyces cerevisiae S288C
Source: Gene Ontology annotations
Aspect: biological process
Evidence codes: IDA direct assay; IGI genetic interaction; IMP mutant phenotype

The conversion of the mating-type locus from one allele to another resulting from the recombinational repair of a site-specific double-strand break at the mating-type locus with information from a silent donor sequence. There is no reciprocal exchange of information because the mating-type locus copies information from the donor sequence and the donor sequence remains unchanged.

Genes annotated directly (5):
- EXO1 (Rad2 family nuclease EXO1): involved in, IMP PMID:18806779
- HO (Hop): involved in, IDA PMID:6313222
- RAD27 (multifunctional nuclease RAD27): involved in, IMP PMID:10025407
- SAE2 (ssDNA endodeoxyribonuclease SAE2): involved in, IMP PMID:18806779
- SGS1 (ATP-dependent DNA helicase SGS1): involved in, IGI with EXO1 PMID:18806779

Identifier: GO:0007534
Synonyms: strand invasion involved in gene conversion at mating-type locus
Parent terms: is a mitotic recombination; is a gene conversion; part of mating type switching
